Organism: Rattus norvegicus
Source: miEAA, GO Annotations indirect mature

microRNAs (1):
rno-miR-193b-3p

microRNA set: Fc receptor signaling pathway (GO:0038093)
